Organism: Homo sapiens
Source: ChEA3 tissue library, circulatory
Content: genes co-expressed with the factor in samples of this tissue

Co-expressed genes (300):
BACH1, NUP58, RP11-384A12.1, PFKFB3, UBR4, MS4A3, AK3P5, GTF3AP2, ZNF415P1, GNA13, SLC5A3, TIMM9P2, GLULP5, MCL1, TAF9BP1, RP11-3K24.3, COG3, RP5-1042K10.12, ELL2, CDY4P, ADGRG3, HILPDA, RP5-1163L11.2, RP1-261D10.1, PTTG1P1,
U51561.1, KLHL15, AFF4, RP11-10L12.2, PICALM, MMP8, GYPA, HEMGN, RP11-423E7.1, EIF4EP1, RP11-17G11.1, SLC2A3, KRR1P1, SNRPEP9, RLF, SDCBPP1, ELL2P1, LEMD3, AUH, RLIM, BLTP3B, HK2, NEXMIF, SPAG9, ERRFI1,
TFRC, TRIM23, VCAN, PROK2, RP11-114M5.1, OR7A19P, DMXL2, ANGPTL3, AC002400.1, MTND4P19, ATP5PDP4, RP11-344N10.4, SLC25A46, CRISP3, EIF2AK3, KLRC4-KLRK1, S100A12, OLFM4, PANX1, ZDHHC20, DEFA3, BTAF1, IL1RAP, ADCY10, ZNF550,
IGKV1D-16, ZBTB1, PKHD1, RIC1, IGHV6-1, KDM4C, TKTL1, PCNX1, RP1-21O18.3, ZBTB41, IGLV1-36, GPCPD1, TLK2, CH17-262H11.1, TLR2, PIWIL4, GRIA2, UBE2CP1, TREML4, SEC24A, SOCS7, RP1-168P16.3, OSBPL2, ZNF654, PKD1P6,
SERINC1, FRRS1, MTCO3P23, UBR5, DOP1A, CNST, RAB3GAP2, METTL21AP1, BRD7P4, RPS20P15, IGKV5-2, RP11-393I2.2, SLC25A39P1, ZNF442, ZBTB11, RP11-573M3.3, AC063976.7, RIOK3, SLC39A14, AGFG1, CCN4, RP11-397P13.6, RP11-747H7.1, SLC16A10, DMXL1,
KLRC4, TRPS1, CXCR1, TASOR2, TLN2, ATG12P2, SLC2A5, NFIL3, RP11-225N10.3, PRAMEF14, PIKFYVE, RNF217, MAP3K2, ZNF12, AKR1D1P1, UBR1, LRCH2, CAPN7, RP11-120K18.3, CH507-42P11.8, USP32, FBXO30, PLIN2, NRIP1, CLEC4D,
IGKV1-8, PRDM6, BNIP3P39, TUT7, MAP2K4, PDK1, WDR7, UBR2, TNKS2, CTB-113I20.1, DEFA1, RP11-809N8.6, CD177, DEFA4, CD86, RP11-274J7.3, RP11-470B22.1, AZIN1, FRS2, RP11-712B9.6, USP24, NGLY1, RP11-792A8.3, TENT5A, VPS8,
RAPGEF6, TEC, DUSP16, RP11-17E4.1, RP5-1049G16.4, RP11-272L13.2, AMZ1, PRKAB2, SOCS5, HIF1A, SLC25A36, BEND6, ANKLE2, HCFC2, DYNC2I1, CCNT1, SAMD8, NOTCH2, RP11-697N18.1, IGHV3-30, ZNF160, RPL35AP32, CTD-2010I16.1, ESYT2, MARK2P8,
AC027612.3, DIP2C, FGL2, FLT3, FAM13A, RPL23AP30, IGLV5-45, RBMS1P1, DENND5A, ITPR1, DCTN4, AP4E1, CTD-2275D10.2, PLSCR2, RNF175, RP11-169K17.2, RPS6KC1, DIO1, NLRC4, SLC2A13, TOGARAM1, ZXDC, TAOK1, IFRD1, RP11-138C24.2,
RBAK, HDAC9, MICAL2, GNA15, APBB3, TET2, DYRK2, SIK3, ZDBF2, TLR8, AC233755.2, RP11-403I13.9, RP11-677N16.1, BMPR1A, ADGRL3, MS4A14, FAT1, RAB20, RAB3GAP1, USP9X, ZNF805, MTCO2P15, MXD1, TAS2R60, NAMPT,
TAPT1, RP11-274B21.1, MICU3, MARK3, USP37, KDM7A, BIRC6, HELZ, XRN1, DSE, AHCTF1, RP1-229K20.5, KIDINS220, OFD1P4Y, MED28P6, CLIP4, ATG2B, RP11-397P13.7, N4BP1, TRIO, AREG, ZNF460, ZFYVE16, TNC, PIGA,
OR2C3, COL3A1, SMURF1, SLC49A4, SCFD1, ZBTB21, HBG2, TGFBR1, PJA2, SLC60A2, SP3, VCPIP1, KDM3A, CTB-179I1.2, FAM199X, IGHVIII-11-1, HBB, EBLN2, TIMM9P1, RELCH, FCF1P5, PPP3CC, KCNT2, TVP23CP1, SLC22A15

Transcription factor: GZF1 (GDNF inducible zinc finger protein 1)
